# fused right lung lobes

Organism: Rattus norvegicus
Source: Rat Genome Database, Mammalian Phenotype annotations

complete or partial fusion of the right lung lobes, indicative of defective lobar septation during embryonic lung development

Genes whose perturbation gives this phenotype (1):
- Frem2 (FRAS1 related extracellular matrix 2): PMID:21756877

Identifier: MP:0010977
Synonyms: fusion of right lung lobes; right lung lobes fusion
Parent terms: is a abnormal right lung morphology; is a abnormal lung lobe morphology
